Compound: sodium benzoate / sodium phenylacetate
Species: Homo sapiens
Database: DGIdb

Targets (6):
- ARG1 (arginase 1): PharmGKB
- ASL (argininosuccinate lyase): PharmGKB
- ASS1 (argininosuccinate synthase 1): PharmGKB
- CPS1 (carbamoyl-phosphate synthase 1): PharmGKB
- NAGS (N-acetylglutamate synthase): PharmGKB
- OTC (ornithine transcarbamylase): PharmGKB
